mitochondrial double-strand break repair via homologous recombination
Gallus gallus, Gene Ontology annotations

The repair of a double-strand break in mitochondrial DNA in which the broken DNA molecule is repaired using homologous sequences.

Identifier: GO:0097552
Synonyms: mtDSB repair via homologous recombination
Parent terms: is a recombinational repair; is a mitochondrial double-strand break repair
Aspect: biological process
Evidence codes: IBA biological aspect of ancestor

Genes annotated directly (1):
- MRE11 (MRE11 homolog, double strand break repair nuclease): involved in, IBA
